Organism: Homo sapiens
Source: Comparative Toxicogenomics Database

Marker or mechanism genes (6):
- CAT (catalase): PMID 17963755
- PSEN1 (presenilin 1): PMID 17963755
- PSEN2 (presenilin 2): PMID 17963755
- PTGS2 (prostaglandin-endoperoxide synthase 2): PMID 17963755
- SOD1 (superoxide dismutase 1): PMID 17963755
- SOD2 (superoxide dismutase 2): PMID 17963755

Disease: Asphyxia Neonatorum
Identifier: MESH:D001238
